GO term: shikimate kinase activity
Species: Schizosaccharomyces pombe
Database: Gene Ontology annotations
Description: Catalysis of the reaction: ATP + shikimate = 3-phosphoshikimate + ADP + 2 H+.
Identifier: GO:0004765
Parent terms: is a kinase activity; is a phosphotransferase activity, alcohol group as acceptor
Aspect: molecular function
Evidence codes: IEA electronic annotation; ISO sequence orthology

Genes annotated directly (1):
- aro1 (multifunctional aromatic polypeptide Aro1): enables, IEA; ISO
